Organism: Homo sapiens
Source: Harmonizome dataset GeneRIF Biological Term Annotations
Set type: biological term
Association: gene-biological term associations from literature-supported statements describing functions of genes
Measurement: association by literature curation

Genes (59):
LDLR GNAI1 MMP2 PCSK9 NAMPT CYP17A1 F3 AKT1 SIRT1 PPARG KISS1 ICAM1 TIMP1 IL6 CXCL8 NOS3 LCN2 PON1 CEBPA HBA1 CNR1 STAT3 GHRL DCN INS
IGF1 MAPK1 NOS2 FAS SLC2A1 CXCL12 RBP4 CX3CR1 PYY LEPQTL1 RETN IL1B CX3CL1 TLR4 ATF2 SREBF1 PTEN OLR1 SP1 CD36 SELP PRKAA2 LEPR LEP CRP
VCAM1 SOCS3 ADIPOQ NDST4 HPSE MAPK3 CRYZ TNF ADIPQTL3

Set: resistin
